Gene set: pronephros morphogenesis (GO:0072114)
Species: Danio rerio
Database: FishEnrichr library GO Biological Process 2018
Set type: genes annotated to a Gene Ontology biological process

Genes (21):
- pkd2 (polycystic kidney disease 2)
- trim32 (tripartite motif containing 32)
- bbs5 (Bardet-Biedl syndrome 5)
- glis2b (GLIS family zinc finger 2b)
- invs (inversin)
- nek8 (NIMA-related kinase 8)
- crkl (CRK like proto-oncogene, adaptor protein)
- aldh1a2 (aldehyde dehydrogenase 1 family, member A2)
- pax2a (paired box 2a)
- septin15 (septin 15)
- ift56 (intraflagellar transport 56)
- snap29 (synaptosome associated protein 29)
- cfap298 (cilia and flagella associated protein 298)
- nphp4 (nephronophthisis 4)
- aifm3 (AIF family member 3)
- stx16 (syntaxin 16)
- tbx16 (T-box transcription factor 16)
- ret (ret proto-oncogene receptor tyrosine kinase)
- slc12a3 (solute carrier family 12 member 3)
- irx3b (iroquois homeobox 3b)
- inpp5b (inositol polyphosphate-5-phosphatase B)
